Organism: Homo sapiens
Source: Harmonizome dataset HMDB Metabolites of Enzymes
Set type: metabolite
Association: protein-metabolite associations by manual literature curation
Measurement: association by literature curation

Genes (34):
APOA1 APOA4 APOA5 APOB APOC3 APOE CD36 CEL CES1 CETP CPT1A CPT1B CPT2 DGAT1 DGAT2 LIPA LIPC LIPE LIPF LIPG LPL MGLL MOGAT1 MOGAT2 MOGAT3
MTTP P4HB PLB1 PNLIP PNLIPRP1 PNLIPRP2 PNPLA3 PNPLA4 SLC27A1

Set: TG(18:1(11Z)/18:0/18:3(9Z,12Z,15Z))
Link: http://www.hmdb.ca/metabolites/HMDB49149
